Compound: CEPHALOTHIN SODIUM
Species: Homo sapiens
Database: DSigDB
Evidence: approved drug, PubChem bioassay activity

Targets (4):
- BAZ2B (bromodomain adjacent to zinc finger domain 2B): Potency 50.1187 uM
- NLRP1 (NLR family pyrin domain containing 1)
- POLB (DNA polymerase beta): Potency 17.7828 uM
- PTPN7 (protein tyrosine phosphatase non-receptor type 7): IC50 0.92 uM
